Organism: Rattus norvegicus
Source: miEAA, GO Annotations indirect mature

microRNAs (1):
rno-miR-17-5p

microRNA set: protein targeting to lysosome involved in chaperone-mediated autophagy (GO:0061740)
